BHLHE40 (basic helix-loop-helix family member e40) (part 3 of 4)
Homo sapiens, TFLink, small- and large-scale evidence

Targets, continued:
MRPL43, MRPL44, MRPL45, MRPL46, MRPL47, MRPL49, MRPL50, MRPL51, MRPL52, MRPL54, MRPL55, MRPL57, MRPL58, MRPL9, MRPS10, MRPS11, MRPS12, MRPS14, MRPS15, MRPS16, MRPS17, MRPS18A, MRPS18B, MRPS18C, MRPS2,
MRPS21, MRPS23, MRPS24, MRPS25, MRPS26, MRPS27, MRPS28, MRPS30, MRPS31, MRPS33, MRPS34, MRPS35, MRPS5, MRPS6, MRPS7, MRRF, MRS2, MRTFA, MRTFB, MRTO4, MS4A1, MS4A14, MS4A7, MSANTD1, MSANTD2,
MSANTD3, MSANTD4, MSC, MSGN1, MSH2, MSH3, MSH5, MSH6, MSI1, MSI2, MSL1, MSL2, MSL3, MSLN, MSMO1, MSMP, MSRA, MSRB1, MSRB2, MSRB3, MST1, MST1R, MSTO1, MSX1, MT1M,
MT1X, MT2A, MTA1, MTA2, MTA3, MTAP, MTARC2, MTBP, MTCH1, MTCH2, MTCL1, MTCL2, MTCL3, MTCP1, MTDH, MTERF1, MTERF2, MTERF3, MTERF4, MTF1, MTF2, MTFP1, MTFR1, MTFR2, MTG1,
MTG2, MTHFD1, MTHFD1L, MTHFD2, MTHFD2L, MTHFR, MTHFS, MTHFSD, MTIF2, MTIF3, MTLN, MTM1, MTMR1, MTMR10, MTMR12, MTMR14, MTMR2, MTMR3, MTMR4, MTMR7, MTMR8, MTMR9, MTNAP1, MTO1, MTOR,
MTPAP, MTPN, MTR, MTRES1, MTREX, MTRF1, MTRF1L, MTRFR, MTRNR2L1, MTRR, MTSS1, MTSS2, MTTP, MTURN, MTUS1, MTX1, MTX2, MTX3, MUC1, MUC13, MUC15, MUC17, MUC2, MUC6, MUL1,
MUS81, MUTYH, MVB12A, MVB12B, MVD, MVK, MVP, MX1, MX2, MXD1, MXD3, MXD4, MXI1, MXRA7, MXRA8, MYADM, MYADML2, MYB, MYBBP1A, MYBL1, MYBL2, MYBPC2, MYBPHL, MYC, MYCBP2,
MYCBPAP, MYCL, MYD88, MYDGF, MYEOV, MYG1, MYH10, MYH7, MYH9, MYL11, MYL12A, MYL12B, MYL2, MYL4, MYL5, MYL6, MYL6B, MYLIP, MYLK3, MYMK, MYNN, MYO10, MYO15A, MYO15B, MYO16,
MYO18A, MYO18B, MYO19, MYO1A, MYO1B, MYO1C, MYO1D, MYO1E, MYO1F, MYO1G, MYO5A, MYO5B, MYO5C, MYO6, MYO7A, MYO7B, MYO9A, MYO9B, MYOM2, MYOM3, MYORG, MYPOP, MYRF, MYRFL, MYRIP,
MYSM1, MYT1, MYZAP, MZB1, MZF1, MZT1, MZT2A, N4BP1, N4BP2, N4BP2L1, N4BP2L2, N4BP3, NAA10, NAA11, NAA15, NAA16, NAA20, NAA25, NAA30, NAA35, NAA38, NAA40, NAA50, NAA60, NAA80,
NAAA, NAALADL1, NAALADL2, NAB1, NAB2, NABP1, NABP2, NACA, NACA2, NACC1, NACC2, NADK, NADK2, NADSYN1, NAE1, NAF1, NAGA, NAGK, NAGLU, NAGPA, NAGS, NAIF1, NALF1, NAMPT, NANOS1,
NANOS3, NANP, NANS, NAP1L1, NAP1L4, NAP1L5, NAPA, NAPB, NAPEPLD, NAPG, NAPRT, NAPSA, NARF, NARS1, NARS2, NASP, NAT1, NAT10, NAT14, NAT16, NAT9, NATD1, NAV1, NAV2, NAXD,
NAXE, NBDY, NBEA, NBEAL1, NBEAL2, NBL1, NBN, NBPF1, NBPF14, NBPF15, NBPF26, NBPF3, NBR1, NCALD, NCAPD2, NCAPD3, NCAPG, NCAPG2, NCAPH, NCAPH2, NCBP1, NCBP2, NCBP2AS2, NCBP3, NCDN,
NCEH1, NCF2, NCF4, NCK1, NCK2, NCKAP1, NCKAP1L, NCKAP5L, NCKIPSD, NCLN, NCOA1, NCOA2, NCOA3, NCOA4, NCOA5, NCOA6, NCOA7, NCOR2, NCR2, NCR3, NCR3LG1, NCS1, NCSTN, NDC1, NDC80,
NDE1, NDEL1, NDFIP2, NDOR1, NDRG1, NDRG2, NDRG3, NDRG4, NDST1, NDST2, NDUFA10, NDUFA11, NDUFA12, NDUFA13, NDUFA2, NDUFA3, NDUFA5, NDUFA6, NDUFA7, NDUFA8, NDUFA9, NDUFAB1, NDUFAF1, NDUFAF3, NDUFAF4,
NDUFAF5, NDUFAF6, NDUFAF7, NDUFAF8, NDUFB1, NDUFB10, NDUFB2, NDUFB5, NDUFB6, NDUFB7, NDUFB8, NDUFB9, NDUFC1, NDUFC2, NDUFC2-KCTD14, NDUFS1, NDUFS3, NDUFS5, NDUFS6, NDUFS7, NDUFS8, NDUFV1, NDUFV2, NDUFV3, NEBL,
NECAB2, NECAB3, NECAP1, NECAP2, NECTIN1, NECTIN2, NECTIN3, NEDD1, NEDD4, NEDD4L, NEDD8, NEDD8-MDP1, NEDD9, NEGR1, NEIL1, NEIL2, NEIL3, NEK1, NEK11, NEK2, NEK3, NEK4, NEK5, NEK6, NEK7,
NEK8, NEK9, NELFA, NELFB, NELFCD, NELFE, NEMF, NEMP1, NEMP2, NENF, NEO1, NET1, NETO2, NEU1, NEU4, NEURL1, NEURL2, NEURL3, NEURL4, NEUROG1, NEUROG2, NEUROG3, NF1, NF2, NFAT5,
NFATC1, NFATC2, NFATC2IP, NFATC3, NFATC4, NFE2, NFE2L1, NFE2L2, NFE2L3, NFIA, NFIB, NFIC, NFIL3, NFIX, NFKB1, NFKB2, NFKBIA, NFKBIB, NFKBID, NFKBIE, NFKBIL1, NFKBIZ, NFRKB, NFS1, NFU1,
NFX1, NFXL1, NFYA, NFYB, NFYC, NGDN, NGEF, NGFR, NGLY1, NGRN, NHEJ1, NHERF1, NHERF2, NHLRC1, NHLRC2, NHLRC3, NHLRC4, NHP2, NHS, NHSL1, NHSL3, NIBAN1, NIBAN2, NIBAN3, NICN1,
NICOL1, NID1, NIF3L1, NIFK, NIM1K, NIN, NINJ1, NINJ2, NINL, NIP7, NIPA2, NIPAL1, NIPAL2, NIPAL3, NIPAL4, NIPBL, NIPSNAP2, NIPSNAP3A, NIPSNAP3B, NISCH, NIT1, NIT2, NKAIN1, NKAIN4, NKAP,
NKAPD1, NKD1, NKD2, NKG7, NKIRAS1, NKIRAS2, NKPD1, NKRF, NKTR, NKX3-1, NKX3-2, NKX6-2, NLE1, NLGN1, NLGN2, NLGN4X, NLK, NLN, NLRC3, NLRC5, NLRP10, NLRP14, NLRP5, NLRX1, NMB,
NMBR, NMD3, NME1, NME2, NME3, NME4, NME6, NME7, NMNAT1, NMNAT3, NMRAL1, NMRK1, NMT1, NMT2, NMUR1, NNMT, NNT, NOA1, NOAZFP, NOB1, NOC2L, NOC3L, NOC4L, NOCT, NOD1,
NOD2, NOG, NOL10, NOL11, NOL12, NOL3, NOL4, NOL4L, NOL6, NOL7, NOL8, NOL9, NOLC1, NOM1, NOMO1, NOMO2, NOMO3, NONO, NOP10, NOP14, NOP16, NOP2, NOP53, NOP56, NOP58,
NOP9, NOPCHAP1, NOS1AP, NOS3, NOSIP, NOTCH1, NOTCH2, NOTCH2NLA, NOTCH4, NOTUM, NOX4, NOX5, NOXA1, NOXO1, NPAS1, NPAS2, NPAT, NPB, NPBWR2, NPC1, NPC1L1, NPC2, NPDC1, NPEPL1, NPEPPS,
NPFF, NPFFR1, NPHP1, NPHP3, NPHP4, NPHS1, NPIPB2, NPL, NPLOC4, NPM1, NPM2, NPM3, NPPB, NPPC, NPR1, NPR2, NPR3, NPRL2, NPRL3, NPTN, NPTX1, NPTX2, NPTXR, NPW, NPY,
NPY1R, NQO1, NQO2, NR0B2, NR1D1, NR1D2, NR1H2, NR1H3, NR1I2, NR1I3, NR2C1, NR2C2, NR2C2AP, NR2E3, NR2F1, NR2F2, NR2F6, NR3C1, NR3C2, NR4A1, NR4A2, NR4A3, NR5A1, NR6A1, NRARP,
NRAS, NRBF2, NRBP1, NRBP2, NRDC, NRDE2, NREP, NRF1, NRG2, NRG4, NRIP1, NRIP3, NRK, NRL, NRM, NRN1, NRN1L, NRP1, NRP2, NRROS, NRSN2, NRXN1, NRXN2, NRXN3, NSA2,
NSD1, NSD2, NSD3, NSDHL, NSFL1C, NSG2, NSL1, NSMAF, NSMCE1, NSMCE2, NSMCE3, NSMCE4A, NSMF, NSRP1, NSUN2, NSUN3, NSUN4, NSUN5, NSUN6, NT5C, NT5C2, NT5C3A, NT5DC1, NT5DC2, NT5DC3,
NT5DC4, NT5E, NT5M, NTAN1, NTAQ1, NTF3, NTF4, NTHL1, NTMT1, NTN1, NTN3, NTN4, NTNG2, NTPCR, NTRK1, NTRK2, NTSR1, NUAK1, NUAK2, NUB1, NUBP1, NUBP2, NUCB1, NUCB2, NUCLEOLIN,
NUDC, NUDCD1, NUDCD2, NUDCD3, NUDT1, NUDT11, NUDT13, NUDT14, NUDT15, NUDT16, NUDT16L1, NUDT17, NUDT18, NUDT19, NUDT2, NUDT22, NUDT3, NUDT4, NUDT4B, NUDT5, NUDT6, NUDT7, NUDT8, NUDT9, NUF2,
NUFIP1, NUFIP2, NUGGC, NUMA1, NUMB, NUMBL, NUP107, NUP133, NUP153, NUP155, NUP188, NUP205, NUP210, NUP214, NUP37, NUP42, NUP43, NUP50, NUP54, NUP58, NUP62, NUP85, NUP88, NUP93, NUP98,
NUPR1, NUS1, NUSAP1, NUTF2, NUTM1, NVL, NWD1, NXF1, NXF3, NXN, NXPE3, NXPH1, NXPH3, NXPH4, NXT1, NXT2, NYAP1, OAF, OARD1, OAS1, OAS2, OAS3, OASL, OAT, OAZ1,
OAZ2, OBI1, OBSCN, OBSCN-AS1, OBSL1, OCA2, OCC1, OCEL1, OCIAD2, OCLN, ODAD1, ODAD2, ODAD3, ODAD4, ODC1, ODF2, ODF2L, ODF4, ODR4, OFD1, OGA, OGDH, OGDHL, OGFOD1, OGFOD2,
OGFOD3, OGFRL1, OGG1, OGT, OIP5, OLA1, OLFM1, OLFM2, OLFML2A, OLFML2B, OMA1, ONECUT1, OOEP, OPA1, OPA3, OPCML, OPLAH, OPRL1, OPTN, OR1J4, OR2AT4, OR2T10, OR4S2, OR51E1, OR51E2,
OR51T1, OR52K1, OR5B12, ORAI1, ORAI2, ORAI3, ORC1, ORC2, ORC3, ORC4, ORC5, ORC6, ORM2, ORMDL1, ORMDL2, ORMDL3, OS9, OSBP, OSBP2, OSBPL10, OSBPL11, OSBPL1A, OSBPL2, OSBPL3, OSBPL6,
OSBPL7, OSBPL8, OSBPL9, OSCAR, OSCP1, OSER1, OSGEP, OSGEPL1, OSGIN1, OSGIN2, OSM, OSMR, OSR1, OSR2, OST4, OSTC, OSTF1, OSTM1, OTOP2, OTUB1, OTUB2, OTUD1, OTUD3, OTUD4, OTUD5,
OTUD6B, OTUD7A, OTUD7B, OTULIN, OTULINL, OTX1, OVCA2, OXA1L, OXCT1, OXLD1, OXNAD1, OXR1, OXSM, OXSR1, OXTR, P2RX1, P2RX4, P2RX5, P2RX6, P2RX7, P2RY1, P2RY11, P2RY2, P2RY8, P3H1,
P3H2, P3H3, P3H4, P3R3URF, P3R3URF-PIK3R3, P4HA1, P4HA2, P4HA3, P4HB, P4HTM, PA2G4, PAAF1, PAAT, PABIR1, PABIR2, PABPC1, PABPC1L, PABPC4, PABPN1, PACC1, PACRG, PACRGL, PACS1, PACS2, PACSIN1,
PACSIN2, PACSIN3, PADI2, PADI6, PAF1, PAFAH1B1, PAFAH1B2, PAFAH1B3, PAFAH2, PAGE2B, PAGE4, PAGE5, PAGR1, PAH, PAICS, PAIP1, PAIP2, PAIP2B, PAK1, PAK1IP1, PAK2, PAK4, PAK6, PALB2, PALD1,
PALLD, PALM, PALM2AKAP2, PALM3, PALS1, PALS2, PAM, PAM16, PAN2, PAN3, PANK1, PANK2, PANK3, PANK4, PANO1, PANX1, PANX2, PAOX, PAPLN, PAPOLA, PAPSS1, PAPSS2, PAQR3, PAQR4, PAQR5,
PAQR7, PAQR8, PARD3, PARD6A, PARD6B, PARD6G, PARG, PARK7, PARL, PARM1, PARN, PARP1, PARP10, PARP11, PARP12, PARP14, PARP15, PARP16, PARP2, PARP3, PARP4, PARP6, PARP8, PARP9, PARPBP,
PARS2, PARVA, PARVB, PARVG, PASK, PATJ, PATL1, PATL2, PATZ1, PAWR, PAX2, PAX4, PAX5, PAX6, PAX9, PAXBP1, PAXIP1, PAXX, PBDC1, PBK, PBLD, PBRM1, PBX1, PBX2, PBX3,
PBX4, PC, PCBD1, PCBD2, PCBP1, PCBP2, PCBP3, PCBP4, PCCA, PCCB, PCDH1, PCDH18, PCDH19, PCDH20, PCDH7, PCDH9, PCDHA13, PCDHGA1, PCDHGA12, PCDHGA5, PCDHGA8, PCDHGB1, PCDHGB3, PCDHGC3, PCED1A,
PCED1B, PCF11, PCGF1, PCGF2, PCGF3, PCGF5, PCGF6, PCID2, PCIF1, PCK1, PCK2, PCLAF, PCM1, PCMT1, PCMTD1, PCMTD2, PCNA, PCNP, PCNT, PCNX1, PCNX2, PCNX3, PCNX4, PCOLCE, PCSK1N,
PCSK4, PCSK5, PCSK6, PCSK7, PCSK9, PCYOX1, PCYOX1L, PCYT1A, PCYT1B, PCYT2, PDAP1, PDCD1, PDCD10, PDCD11, PDCD1LG2, PDCD2, PDCD2L, PDCD4, PDCD5, PDCD6, PDCD6IP, PDCD7, PDCL, PDCL3, PDE11A,
PDE12, PDE1B, PDE2A, PDE3B, PDE4A, PDE4B, PDE4D, PDE5A, PDE6B, PDE6D, PDE7A, PDE7B, PDE8A, PDE9A, PDF, PDGFA, PDGFB, PDGFC, PDGFRA, PDGFRB, PDHA1, PDHB, PDHX, PDIA2, PDIA3,
PDIA4, PDIA5, PDIA6, PDIK1L, PDK1, PDK2, PDK3, PDLIM1, PDLIM2, PDLIM3, PDLIM4, PDLIM5, PDLIM7, PDP1, PDP2, PDPK1, PDPR, PDRG1, PDS5A, PDS5B, PDSS1, PDSS2, PDX1, PDXDC1, PDXK,
PDXP, PDZD2, PDZD7, PDZD8, PDZD9, PDZK1, PDZK1IP1, PDZRN3, PEA15, PEAK1, PEAK3, PEAR1, PEBP1, PEBP4, PECAM1, PECR, PEDS1, PEDS1-UBE2V1, PEF1, PEG10, PEG3, PELI1, PELI2, PELI3, PELP1,
PEMT, PENK, PEPD, PER1, PER2, PER3, PERCC1, PERM1, PERP, PES1, PET100, PET117, PEX1, PEX10, PEX11A, PEX11B, PEX11G, PEX12, PEX13, PEX14, PEX19, PEX2, PEX26, PEX3, PEX39,
PEX5, PEX5L, PEX6, PEX7, PFAS, PFDN2, PFDN4, PFDN6, PFKFB1, PFKFB2, PFKFB3, PFKFB4, PFKL, PFKM, PFKP, PFN1, PFN2, PFN3, PFN4, PGAM1, PGAM5, PGAP1, PGAP2, PGAP4, PGAP6,
PGBD1, PGBD2, PGBD3, PGBD4, PGBD5, PGCKA1, PGD, PGF, PGGHG, PGGT1B, PGK1, PGLS, PGM1, PGM2, PGM2L1, PGM3, PGP, PGPEP1, PGRMC2, PGS1, PHACTR1, PHACTR2, PHACTR4, PHAF1, PHAX,
PHB1, PHB2, PHC2, PHC3, PHETA1, PHF1, PHF10, PHF11, PHF12, PHF13, PHF19, PHF2, PHF20, PHF20L1, PHF21A, PHF23, PHF24, PHF3, PHF5A, PHF6, PHF7, PHF8, PHGDH, PHIP, PHKA2,
PHKB, PHKG1, PHKG2, PHLDA1, PHLDA2, PHLDA3, PHLDB1, PHLDB2, PHLPP1, PHOSPHO1, PHOSPHO2, PHOX2A, PHPT1, PHRF1, PHTF1, PHTF2, PHYH, PHYHIP, PHYHIPL, PHYKPL, PI16, PI4K2A, PI4K2B, PI4KA, PI4KB,
PIANP, PIAS1, PIAS2, PIAS3, PIAS4, PIBF1, PICALM, PIDD1, PIERCE1, PIERCE2, PIEZO1, PIEZO2, PIF1, PIGA, PIGB, PIGBOS1, PIGC, PIGF, PIGG, PIGH, PIGK, PIGL, PIGM, PIGO, PIGP,
PIGQ, PIGS, PIGT, PIGU, PIGV, PIGW, PIGX, PIGY, PIGZ, PIH1D1, PIH1D2, PIK3AP1, PIK3C2A, PIK3C2B, PIK3CA, PIK3CB, PIK3CD, PIK3CG, PIK3IP1, PIK3R1, PIK3R2, PIK3R3, PIK3R4, PIK3R5, PIK3R6,
PIKFYVE, PILRA, PILRB, PIM1, PIM2, PIM3, PIMREG, PIN1, PINK1, PINLYP, PINX1, PIP4K2A, PIP4K2B, PIP4K2C, PIP4P1, PIP4P2, PIP5K1A, PIP5K1B, PIP5K1C, PIP5KL1, PIPOX, PIR, PISD, PITHD1, PITPNA,
PITPNB, PITPNC1, PITPNM1, PITPNM2, PITRM1, PITX1, PITX2, PIWIL2, PIWIL4, PJA1, PJA2, PJVK, PKD1, PKD1L2, PKD2, PKD2L2, PKDCC, PKHD1L1, PKIA, PKIB, PKIG, PKLR, PKM, PKMYT1, PKN1,
PKN2, PKN3, PKNOX1, PKP2, PKP3, PKP4, PLA1A, PLA2G12A, PLA2G15, PLA2G2E, PLA2G3, PLA2G4B, PLA2G4C, PLA2G4D, PLA2G6, PLAA, PLAAT2, PLAAT4, PLAC8, PLAG1, PLAGL1, PLAGL2, PLAT, PLAU, PLAUR,
PLB1, PLBD1, PLBD2, PLCB1, PLCB2, PLCB3, PLCB4, PLCD3, PLCE1, PLCG1, PLCG2, PLCH1, PLCL1, PLCXD1, PLCXD2, PLD1, PLD2, PLD3, PLD6, PLEC, PLEK, PLEK2, PLEKHA1, PLEKHA2, PLEKHA3,
PLEKHA4, PLEKHA6, PLEKHA7, PLEKHA8, PLEKHB1, PLEKHB2, PLEKHF1, PLEKHF2, PLEKHG1, PLEKHG2, PLEKHG3, PLEKHG4, PLEKHG5, PLEKHG6, PLEKHG7, PLEKHH1, PLEKHH3, PLEKHM1, PLEKHM2, PLEKHM3, PLEKHN1, PLEKHO1, PLEKHO2, PLGRKT, PLIN2,
PLIN3, PLIN5, PLK1, PLK2, PLK3, PLK4, PLK5, PLLP, PLOD1, PLOD2, PLOD3, PLP2, PLPBP, PLPP1, PLPP4, PLPP5, PLPP6, PLPPR1, PLPPR2, PLPPR3, PLPPR5, PLS1, PLS3, PLSCR1, PLSCR2,
PLSCR3, PLTP, PLVAP, PLXDC1, PLXNA2, PLXNA3, PLXNB1, PLXNB2, PLXNB3, PLXNC1, PLXND1, PM20D2, PMAIP1, PMCH, PMEL, PMEPA1, PMFBP1, PML, PMM1, PMM2, PMP22, PMPCA, PMPCB, PMS1, PMS2,
PMVK, PNCK, PNISR, PNKD, PNKP, PNLIPRP2, PNMA1, PNMA5, PNMA8A, PNMA8C, PNMT, PNN, PNO1, PNOC, PNPLA1, PNPLA2, PNPLA3, PNPLA4, PNPLA6, PNPLA7, PNPLA8, PNPO, PNPT1, PNRC1, PNRC2,
POC1A, POC1B, POC1B-GALNT4, POC5, PODN, PODXL, PODXL2, POFUT1, POFUT2, POFUT3, POFUT4, POGK, POGLUT1, POGLUT2, POGLUT3, POGZ, POLA1, POLA2, POLB, POLD1, POLD2, POLD3, POLD4, POLDIP2, POLDIP3,
POLE, POLE3, POLE4, POLG, POLG2, POLH, POLI, POLK, POLL, POLM, POLN, POLR1A, POLR1B, POLR1C, POLR1D, POLR1E, POLR1F, POLR1G, POLR1H, POLR2A, POLR2B, POLR2C, POLR2D, POLR2E, POLR2H,
POLR2I, POLR2J, POLR2J3, POLR2K, POLR2L, POLR2M, POLR3A, POLR3B, POLR3C, POLR3D, POLR3E, POLR3G, POLR3GL, POLR3H, POLR3K, POLRMT, POM121, POM121C, POM121L2, POMGNT1, POMGNT2, POMK, POMP, POMT1, POMT2,
POMZP3, PON2, PON3, POP1, POP4, POP5, POP7, POPDC3, POR, PORCN, POT1, POTEH, POU2AF1, POU2F1, POU2F2, POU3F1, POU3F2, POU3F4, POU4F1, POU5F1, POU6F1, POU6F2, PPA1, PPA2, PPAN,
PPARA, PPARD, PPARG, PPARGC1A, PPARGC1B, PPAT, PPCDC, PPCS, PPDPF, PPEF1, PPFIA1, PPFIA3, PPFIA4, PPFIBP1, PPFIBP2, PPHLN1, PPIA, PPIB, PPIC, PPID, PPIF, PPIG, PPIH, PPIL1, PPIL2,
PPIL3, PPIL4, PPIL6, PPIP5K2, PPL, PPM1A, PPM1B, PPM1D, PPM1E, PPM1F, PPM1G, PPM1H, PPM1K, PPM1L, PPM1M, PPM1N, PPME1, PPOX, PPP1CA, PPP1CB, PPP1CC, PPP1R10, PPP1R11, PPP1R12A, PPP1R12B,
PPP1R12C, PPP1R13B, PPP1R13L, PPP1R14A, PPP1R14B, PPP1R15A, PPP1R15B, PPP1R16A, PPP1R16B, PPP1R17, PPP1R18, PPP1R1B, PPP1R2, PPP1R21, PPP1R26, PPP1R27, PPP1R2B, PPP1R2C, PPP1R35, PPP1R37, PPP1R3B, PPP1R3C, PPP1R3D, PPP1R3E, PPP1R3F,
PPP1R3G, PPP1R7, PPP1R8, PPP1R9B, PPP2CA, PPP2CB, PPP2R1A, PPP2R1B, PPP2R2A, PPP2R2D, PPP2R3B, PPP2R3C, PPP2R5A, PPP2R5B, PPP2R5C, PPP2R5D, PPP2R5E, PPP3CA, PPP3CB, PPP3CC, PPP3R1, PPP4C, PPP4R1, PPP4R2, PPP4R3A,
PPP4R3B, PPP4R4, PPP5C, PPP5D1P, PPP6C, PPP6R1, PPP6R2, PPP6R3, PPRC1, PPT1, PPT2, PPTC7, PPWD1, PPY, PQBP1, PRADC1, PRAF2, PRAG1, PRAM1, PRAME, PRC1, PRCC, PRCD, PRCP, PRDM1,
PRDM10, PRDM11, PRDM15, PRDM16, PRDM2, PRDM4, PRDX1, PRDX2, PRDX3, PRDX4, PRDX5, PRDX6, PREB, PRELID1, PRELID2, PRELID3A, PRELID3B, PREP, PREPL, PREX1, PRICKLE1, PRICKLE2, PRICKLE3, PRICKLE4, PRIM1,
PRIM2, PRIMPOL, PRKAA1, PRKAB1, PRKAB2, PRKACA, PRKACB, PRKAG1, PRKAG2, PRKAR1A, PRKAR2A, PRKAR2B, PRKCA, PRKCB, PRKCD, PRKCE, PRKCG, PRKCH, PRKCI, PRKCQ, PRKCSH, PRKCZ, PRKD2, PRKDC, PRKG1,
PRKN, PRKRA, PRKRIP1, PRKX, PRLR, PRMT1, PRMT2, PRMT2IP, PRMT3, PRMT5, PRMT6, PRMT7, PRMT8, PRMT9, PRND, PRNP, PROB1, PROC, PROCA1, PROCR, PRODH2, PROK2, PROKR1, PROP1, PRORP,
PROSER1, PROSER2, PROSER3, PROZ, PRP4K, PRPF18, PRPF19, PRPF3, PRPF31, PRPF38A, PRPF38B, PRPF39, PRPF4, PRPF40A, PRPF40B, PRPF6, PRPF8, PRPSAP1, PRPSAP2, PRR11, PRR12, PRR14, PRR14L, PRR16, PRR18,
PRR19, PRR29, PRR3, PRR35, PRR5, PRR5-ARHGAP8, PRR5L, PRR7, PRRC1, PRRC2A, PRRC2B, PRRC2C, PRRG1, PRRG2, PRRG4, PRRT1, PRRT1B, PRRT2, PRRT3, PRRT4, PRRX1, PRRX2, PRSS12, PRSS16, PRSS2,
PRSS27, PRSS35, PRSS36, PRSS42P, PRSS50, PRSS51, PRSS56, PRSS8, PRTFDC1, PRTG, PRTN3, PRUNE1, PRUNE2, PRXL2A, PRXL2B, PRXL2C, PSAP, PSAPL1, PSAT1, PSCA, PSD, PSD3, PSD4, PSEN1, PSEN2,
PSENEN, PSIP1, PSMA1, PSMA3, PSMA4, PSMA5, PSMA6, PSMA7, PSMB1, PSMB10, PSMB2, PSMB3, PSMB4, PSMB5, PSMB6, PSMB7, PSMB8, PSMB9, PSMC1, PSMC2, PSMC3, PSMC3IP, PSMC4, PSMC5, PSMC6,
PSMD1, PSMD11, PSMD12, PSMD13, PSMD3, PSMD4, PSMD6, PSMD7, PSMD8, PSMD9, PSME1, PSME3, PSME3IP1, PSME4, PSMF1, PSMG1, PSMG2, PSMG3, PSMG4, PSORS1C1, PSORS1C2, PSPC1, PSPH, PSRC1, PSTK,
PSTPIP1, PSTPIP2, PTAFR, PTAR1, PTBP1, PTBP2, PTBP3, PTCD1, PTCD2, PTCD3, PTCH1, PTDSS1, PTDSS2, PTEN, PTER, PTGDR2, PTGDS, PTGER1, PTGER2, PTGER4, PTGES, PTGES2, PTGES3, PTGES3L, PTGIR,
PTGR1, PTGR2, PTGR3, PTGS1, PTH1R, PTHLH, PTK2, PTK2B, PTK6, PTK7, PTMA, PTMS, PTOV1, PTP4A1, PTP4A2, PTP4A3, PTPA, PTPDC1, PTPMT1, PTPN1, PTPN12, PTPN13, PTPN14, PTPN18, PTPN2,
PTPN20, PTPN21, PTPN22, PTPN23, PTPN3, PTPN4, PTPN6, PTPN7, PTPN9, PTPRA, PTPRCAP, PTPRE, PTPRF, PTPRG, PTPRH, PTPRJ, PTPRK, PTPRM, PTPRN, PTPRS, PTPRT, PTPRU, PTRH1, PTRH2, PTRHD1,
PTS, PTTG1, PTTG1IP, PTX3, PUDP, PUF60, PUM1, PUM2, PUM3, PURA, PURB, PUS1, PUS10, PUS3, PUS7, PUS7L, PUSL1, PVRIG, PWP1, PWP2, PWWP2A, PWWP2B, PWWP3A, PXDC1, PXDN,
PXDNL, PXK, PXMP2, PXMP4, PXN, PXT1, PXYLP1, PYCR1, PYCR2, PYCR3, PYGB, PYGL, PYGM, PYGO1, PYGO2, PYM1, PYROXD2, PYURF, PYY, QARS1, QDPR, QKI, QPCTL, QRFP, QRICH1,
QSER1, QSOX1, QSOX2, QTGAL, QTMAN, QTRT1, R3HCC1, R3HCC1L, R3HDM1, R3HDM2, R3HDM4, RAB10, RAB11A, RAB11B, RAB11FIP1, RAB11FIP2, RAB11FIP3, RAB11FIP4, RAB11FIP5, RAB12, RAB13, RAB14, RAB17, RAB18, RAB19,
RAB1A, RAB1B, RAB20, RAB21, RAB22A, RAB23, RAB24, RAB26, RAB27A, RAB27B, RAB28, RAB29, RAB2A, RAB2B, RAB30, RAB31, RAB32, RAB33A, RAB33B, RAB34, RAB35, RAB36, RAB37, RAB39A, RAB39B,
RAB3A, RAB3C, RAB3GAP2, RAB3IL1, RAB3IP, RAB40B, RAB40C, RAB42, RAB4A, RAB4B, RAB5A, RAB5B, RAB5C, RAB5IF, RAB6A, RAB6B, RAB7A, RAB7B, RAB8A, RAB8B, RABAC1, RABEP1, RABEP2, RABEPK, RABGAP1,
RABGAP1L, RABGEF1, RABGGTA, RABGGTB, RABIF, RABL2A, RABL2B, RABL6, RAC1, RAC2, RAC3, RACK1, RAD1, RAD17, RAD18, RAD21, RAD21L1, RAD23A, RAD23B, RAD50, RAD51, RAD51AP1, RAD51B, RAD51C, RAD51D,
RAD52, RAD54B, RAD54L, RAD54L2, RAD9A, RAD9B, RADIL, RADX, RAE1, RAET1E, RAET1L, RAF1, RAG1, RAI1, RAI14, RALA, RALB, RALBP1, RALGAPA1, RALGAPA2, RALGAPB, RALGDS, RALGPS1, RALGPS2, RALY,
RALYL, RAMAC, RAMP1, RAMP2, RAN, RANBP1, RANBP10, RANBP2, RANBP3, RANBP6, RANBP9, RANGAP1, RANGRF, RAP1A, RAP1B, RAP1GAP, RAP1GDS1, RAP2A, RAP2B, RAP2C, RAPGEF1, RAPGEF2, RAPGEF3, RAPGEF4, RAPGEF5,
RAPGEF6, RAPGEFL1, RAPH1, RARA, RARB, RARG, RARRES1, RARS1, RARS2, RASA1, RASA2, RASA3, RASAL1, RASAL2, RASAL3, RASD1, RASD2, RASGEF1B, RASGEF1C, RASGRF1, RASGRF2, RASGRP1, RASGRP2, RASGRP3, RASGRP4,
RASIP1, RASL10A, RASL10B, RASL11B, RASL12, RASSF1, RASSF10, RASSF2, RASSF4, RASSF5, RASSF6, RASSF7, RAVER1, RB1, RB1CC1, RBAK, RBAK-RBAKDN, RBBP4, RBBP5, RBBP6, RBBP7, RBBP8, RBBP9, RBCK1, RBFA,
RBFOX1, RBFOX2, RBFOX3, RBIS, RBKS, RBL1, RBL2, RBM12, RBM12B, RBM14, RBM15, RBM15B, RBM17, RBM18, RBM19, RBM20, RBM23, RBM24, RBM25, RBM26, RBM27, RBM28, RBM3, RBM33, RBM34,
RBM38, RBM4, RBM42, RBM43, RBM44, RBM45, RBM47, RBM48, RBM4B, RBM5, RBM6, RBM7, RBM8A, RBMS1, RBMXL1, RBMXL3, RBP1, RBP4, RBP5, RBPJ, RBPJL, RBPMS, RBSN, RBX1, RC3H1,
RC3H2, RCAN1, RCAN2, RCAN3, RCBTB1, RCBTB2, RCC2, RCCD1, RCE1, RCHY1, RCL1, RCN1, RCN2, RCN3, RCOR1, RCOR2, RCOR3, RCSD1, RD3L, RDH10, RDH11, RDH13, RDH14, RDH5, RDM1,
RDX, REC8, RECK, RECQL4, RECQL5, REDIC1, REEP1, REEP2, REEP3, REEP4, REEP5, REEP6, REL, RELA, RELB, RELCH, RELL1, RELL2, RELN, RELT, RENBP, REPIN1, REPS1, REPS2, RER1,
RERE, RERG, RESF1, RESP18, REST, RET, RETREG1, RETREG2, RETREG3, RETSAT, REV1, REV3L, REX1BD, REXO1, REXO2, REXO4, REXO5, RFC1, RFC2, RFC3, RFC4, RFESD, RFFL, RFK, RFLNA,
RFNG, RFT1, RFTN1, RFWD3, RFX1, RFX2, RFX3, RFX4, RFX5, RFX7, RFXANK, RFXAP, RGCC, RGL1, RGL2, RGL3, RGL4, RGMB, RGP1, RGPD4, RGR, RGS1, RGS10, RGS11, RGS12,
RGS14, RGS16, RGS19, RGS2, RGS20, RGS3, RGS4, RGS5, RGS6, RGS7, RGS9, RGS9BP, RHAG, RHBDD1, RHBDD2, RHBDD3, RHBDF1, RHBDF2, RHBDL1, RHBDL3, RHCE, RHEB, RHEBL1, RHEX, RHNO1,
RHOA, RHOB, RHOBTB1, RHOBTB2, RHOBTB3, RHOC, RHOD, RHOF, RHOG, RHOH, RHOQ, RHOT1, RHOT2, RHOV, RHPN1, RHPN2, RIBC1, RIC1, RIC3, RIC8A, RIC8B, RICTOR, RIDA, RIF1, RILP,
RILPL1, RILPL2, RIMBP2, RIMOC1, RIMS1, RIMS3, RIN1, RIN3, RING1, RINL, RINT1, RIOK1, RIOK2, RIOK3, RIOX1, RIOX2, RIPK1, RIPK2, RIPK3, RIPK4, RIPOR1, RIPOR2, RIPOR3, RIPPLY2, RIT1,
RITA1, RLF, RLIG1, RLIM, RLN2, RLN3, RMC1, RMDN1, RMDN2, RMDN3, RMI1, RMI2, RMND1, RMND5A, RMND5B, RMP64, RNASE11, RNASE4, RNASE6, RNASE7, RNASEH1, RNASEH2A, RNASEH2B, RNASEH2C, RNASEK,
RNASEK-C17orf49, RNASEL, RNASET2, RND1, RND2, RND3, RNF10, RNF103, RNF11, RNF111, RNF113A, RNF114, RNF115, RNF121, RNF122, RNF123, RNF126, RNF128, RNF13, RNF130, RNF135, RNF138, RNF139, RNF14, RNF141,
RNF144A, RNF144B, RNF145, RNF146, RNF149, RNF150, RNF151, RNF152, RNF157, RNF166, RNF167, RNF168, RNF169, RNF17, RNF170, RNF180, RNF181, RNF185, RNF186, RNF187, RNF19A, RNF19B, RNF2, RNF20, RNF207,
RNF208, RNF212, RNF213, RNF214, RNF215, RNF216, RNF217, RNF220, RNF223, RNF227, RNF24, RNF26, RNF32, RNF34, RNF38, RNF39, RNF4, RNF40, RNF41, RNF43, RNF44, RNF5, RNF6, RNF7, RNF8,
RNFT1, RNFT2, RNGTT, RNH1, RNMT, RNPC3, RNPEP, RNPEPL1, RNPS1, RO60, ROBO1, ROBO3, ROCK1, ROGDI, ROM1, ROMO1, ROPN1L, ROR1, ROR2, RORA, RORC, RP1, RP9, RPA1, RPA2,
RPA3, RPAIN, RPAP1, RPAP2, RPAP3, RPE, RPF1, RPF2, RPGR, RPGRIP1, RPGRIP1L, RPH3AL, RPIA, RPL10, RPL10A, RPL11, RPL12, RPL13, RPL13A, RPL14, RPL15, RPL18, RPL18A, RPL19, RPL21,
RPL22, RPL22L1, RPL23, RPL23A, RPL24, RPL26, RPL26L1, RPL27, RPL27A, RPL28, RPL29, RPL3, RPL31, RPL32, RPL34, RPL35, RPL35A, RPL36, RPL36A, RPL36A-HNRNPH2, RPL36AL, RPL37, RPL38, RPL39, RPL39L,
RPL3L, RPL41, RPL5, RPL6, RPL7, RPL7A, RPL7L1, RPL8, RPL9, RPLP0, RPLP1, RPLP2, RPN1, RPN2, RPP14, RPP21, RPP25L, RPP38, RPP40, RPRD1A, RPRD1B, RPRD2, RPRM, RPS10, RPS10-NUDT3,
RPS11, RPS12, RPS13, RPS14, RPS15, RPS15A, RPS16, RPS17, RPS18, RPS19, RPS19BP1, RPS2, RPS20, RPS21, RPS23, RPS24, RPS25, RPS26, RPS27, RPS27A, RPS28, RPS29, RPS3, RPS3A, RPS4X,
RPS5, RPS6, RPS6KA1, RPS6KA2, RPS6KA3, RPS6KA4, RPS6KA5, RPS6KB1, RPS6KB2, RPS6KC1, RPS7, RPS8, RPS9, RPSA, RPTOR, RPUSD1, RPUSD2, RPUSD3, RPUSD4, RRAD, RRAGA, RRAGB, RRAGC, RRAGD, RRAS,
RRAS2, RRBP1, RREB1, RRM1, RRM2, RRM2B, RRN3, RRP1, RRP12, RRP15, RRP1B, RRP36, RRP8, RRP9, RRS1, RSAD1, RSAD2, RSBN1, RSBN1L, RSF1, RSL1D1, RSL24D1, RSPH1, RSPH14, RSPH3,
RSPH6A, RSPO3, RSPO4, RSPRY1, RSRC2, RSRP1, RSU1, RTBDN, RTCA, RTCB, RTEL1, RTEL1-TNFRSF6B, RTF1, RTF2, RTKN, RTKN2, RTL10, RTL5, RTL6, RTL8A, RTL8C, RTL9, RTN2, RTN3, RTN4,
RTN4R, RTN4RL2, RTP4, RTRAF, RTTN, RUBCN, RUBCNL, RUFY1, RUFY2, RUFY3, RUMY1, RUMY2, RUNDC1, RUNDC3B, RUNX1, RUNX1T1, RUNX3, RUSC2, RUSF1, RUVBL1, RUVBL2, RWDD1, RWDD2A, RWDD2B, RWDD3,
RWDD4, RXFP1, RXFP4, RXRA, RYBP, RYK, S100A1, S100A10, S100A11, S100A14, S100A16, S100A2, S100A3, S100A4, S100A6, S100A7P3, S100PBP, S100Z, S1PR1, S1PR2, S1PR3, S1PR4, SAAL1, SAC3D1, SACK1A,
SACK1C, SACK1D, SACK1F, SACK1G, SACK1H, SACM1L, SACS, SAE1, SAFB, SAFB2, SAG, SALL1, SALL3, SAMD10, SAMD11, SAMD12, SAMD14, SAMD15, SAMD3, SAMD4A, SAMD4B, SAMD8, SAMHD1, SAMM50, SAMSN1,
SAMTOR, SANBR, SAP130, SAP18, SAP25, SAP30, SAP30BP, SAPCD2, SAR1A, SAR1B, SARAF, SARM1, SARNP, SARS1, SARS2, SART1, SART3, SASH1, SASH3, SASS6, SAT1, SAT2, SATB2, SATL1, SAV1,
SAXO1, SAXO2, SAXO5, SAXO6, SAYSD1, SBF1, SBF2, SBK1, SBK2, SBNO1, SBNO2, SBSN, SBSPON, SC5D, SCAF1, SCAF11, SCAF4, SCAF8, SCAI, SCAMP1, SCAMP2, SCAMP3, SCAMP4, SCAMP5, SCAND1,
SCAND3, SCAP, SCAPER, SCARA3, SCARA5, SCARB1, SCARB2, SCCPDH, SCD, SCFD1, SCFD2, SCG2, SCG5, SCGB2B2, SCIMP, SCIN, SCLT1, SCLY, SCMH1, SCML1, SCML2, SCML4, SCN1B, SCN4A, SCN4B,
SCN5A, SCN8A, SCN9A, SCNM1, SCNN1A, SCNN1G, SCO1, SCO2, SCOC, SCP2, SCPEP1, SCRIB, SCRN1, SCRN2, SCRN3, SCRT1, SCT, SCUBE1, SCUBE2, SCYL2, SDAD1, SDC1, SDC3, SDC4, SDCBP,
SDCBP2, SDCCAG8, SDE2, SDF2, SDF2L1, SDF4, SDHA, SDHAF1, SDHAF2, SDHAF3, SDHB, SDHC, SDHD, SDK1, SDK2, SDR16C5, SDR39U1, SDS, SDSL, SEC11A, SEC11C, SEC13, SEC14L1, SEC14L2, SEC14L4,
SEC14L5, SEC14L6, SEC16A, SEC16B, SEC22A, SEC22B, SEC22C, SEC23B, SEC23IP, SEC24A, SEC24B, SEC24C, SEC24D, SEC31A, SEC31B, SEC61A1, SEC61A2, SEC61B, SEC61G, SEC62, SEC63, SECISBP2, SECISBP2L, SECTM1, SEH1L,
SEL1L, SEL1L3, SELENBP1, SELENOF, SELENOH, SELENOI, SELENOK, SELENOM, SELENOO, SELENOP, SELENOS, SELENOT, SELENOW, SELPLG, SEMA3A, SEMA3B, SEMA3D, SEMA3F, SEMA4A, SEMA4B, SEMA4C, SEMA4D, SEMA4F, SEMA4G, SEMA5A,
SEMA5B, SEMA6A, SEMA6C, SEMA7A, SENP1, SENP2, SENP3, SENP3-EIF4A1, SENP5, SENP6, SENP7, SENP8, SEPHS1, SEPHS2, SEPSECS, SEPTIN1, SEPTIN10, SEPTIN11, SEPTIN2, SEPTIN3, SEPTIN4, SEPTIN5, SEPTIN6, SEPTIN7, SEPTIN8,
SEPTIN9, SERAC1, SERBP1, SERF2, SERGEF, SERHL2, SERINC1, SERINC3, SERINC5, SERP1, SERPINA11, SERPINA3, SERPINA5, SERPINB1, SERPINB8, SERPINB9, SERPINE1, SERPINE2, SERPINF1, SERPINF2, SERPINH1, SERPINI1, SERTAD1, SERTAD2, SERTAD3,
SESN1, SESN2, SESN3, SESTD1, SET, SETBP1, SETD1A, SETD1B, SETD2, SETD3, SETD4, SETD5, SETD6, SETD7, SETD9, SETDB1, SETDB2, SETMAR, SETX, SEZ6, SEZ6L2, SF1, SF3A1, SF3A2, SF3A3,
SF3B1, SF3B2, SF3B3, SF3B4, SF3B5, SF3B6, SFI1, SFMBT1, SFMBT2, SFN, SFPQ, SFR1, SFSWAP, SFT2D1, SFT2D2, SFT2D3, SFTA2, SFTPA2, SFTPB, SFTPC, SFXN2, SFXN3, SFXN4, SFXN5, SGCA,
SGCB, SGCE, SGF29, SGIP1, SGK1, SGK2, SGK3, SGMS1, SGMS2, SGO1, SGO2, SGPL1, SGPP1, SGPP2, SGSH, SGSM1, SGSM2, SGSM3, SGTA, SGTB, SH2B1, SH2B2, SH2B3, SH2D2A, SH2D3A,
SH2D3C, SH2D4B, SH2D5, SH2D6, SH2D7, SH3BGR, SH3BGRL2, SH3BGRL3, SH3BP1, SH3BP2, SH3BP4, SH3BP5, SH3BP5L, SH3D19, SH3GL1, SH3GL3, SH3GLB1, SH3GLB2, SH3KBP1, SH3PXD2B, SH3RF1, SH3RF2, SH3RF3, SH3TC1, SH3TC2,
SH3YL1, SHANK1, SHANK2, SHARPIN, SHB, SHBG, SHC1, SHC2, SHC3, SHC4, SHCBP1, SHCBP1L, SHE, SHF, SHFL, SHH, SHISA5, SHISA8, SHISA9, SHISAL2A, SHKBP1, SHLD3, SHMT1, SHMT2, SHOC1,
SHOC2, SHPK, SHPRH, SHQ1, SHROOM1, SHROOM3, SHTN1, SIAE, SIAH1, SIAH2, SIDT1, SIDT2, SIGIRR, SIGLEC10, SIGLEC14, SIGLEC15, SIGLEC5, SIGLEC6, SIGLECL1, SIGMAR1, SIK2, SIK3, SIKE1, SIL1, SIM2,
SIMC1, SIN3B, SINHCAF, SIPA1, SIPA1L1, SIPA1L2, SIPA1L3, SIRAL1, SIRAL2, SIRPA, SIRPB1, SIRT1, SIRT2, SIRT4, SIRT5, SIRT6, SIRT7, SIT1, SIVA1, SIX1, SIX4, SIX5, SKA1, SKA2, SKA3,
SKAP1, SKAP2, SKI, SKIC2, SKIC3, SKIC8, SKIDA1, SKIL, SKP1, SKP2, SLAIN1, SLAIN2, SLAMF1, SLAMF7, SLAMF8, SLBP, SLC10A2, SLC10A4, SLC10A7, SLC11A2, SLC12A1, SLC12A2, SLC12A4, SLC12A5, SLC12A6,
SLC12A7, SLC12A8, SLC12A9, SLC13A3, SLC13A4, SLC13A5, SLC14A1, SLC14A2, SLC15A3, SLC15A4, SLC16A1, SLC16A10, SLC16A11, SLC16A13, SLC16A14, SLC16A3, SLC16A5, SLC16A6, SLC16A7, SLC17A5, SLC17A7, SLC17A9, SLC18B1, SLC19A1, SLC19A2
